Set: PVRL2
Species: Homo sapiens
Database: Harmonizome dataset Pathway Commons Protein-Protein Interactions
Description: poliovirus receptor-related 2 (herpesvirus entry mediator B). This gene encodes a single-pass type I membrane glycoprotein with two Ig-like C2-type domains and an Ig-like V-type domain. This protein is one of the plasma membrane components of adherens junctions. It also serves as an entry for certain mutant strains of herpes simplex virus and pseudorabies virus, and it is involved in cell to cell spreading of these viruses. Variations in this gene have been associated with differences in the severity of multiple sclerosis. Alternate transcriptional splice variants, encoding different isoforms, have been characterized. [provided by RefSeq, Jul 2008] (NCBI Entrez Gene Database, 5819)
Link: http://www.ncbi.nlm.nih.gov/gene/5819
Set type: interacting protein
Association: protein-protein associations from low-throughput or high-throughput protein-protein interaction data
Measurement: association by data aggregation

Genes (20):
AFDN, ATP5MF, CD226, CDH1, CTNNA1, CTNNB1, DBN1, EXOC3, EXOC4, JUP, LYRM4, MAPK6, MDFI, NECTIN3, NECTIN4, PICK1, TIGIT, TNFRSF12A, UBC, USP53
